# GOBP_DETOXIFICATION_OF_COPPER_ION

Organism: Mus musculus
Source: MSigDB 2026.2.Mm, GO biological process

detoxification of copper ion

Members (8):
- Atp7a (ATPase, copper transporting, alpha polypeptide)
- Atp7b (ATPase, copper transporting, beta polypeptide)
- Mt1 (metallothionein 1)
- Mt2 (metallothionein 2)
- Mt3 (metallothionein 3)
- Mt4 (metallothionein 4)
- Muc2 (mucin 2)
- Park7 (Parkinson disease (autosomal recessive, early onset) 7)

Exact source: GO:0010273
